# tail-anchored membrane protein insertion into ER membrane

Organism: Arabidopsis thaliana
Source: Gene Ontology annotations
Aspect: biological process
Evidence codes: IBA biological aspect of ancestor; IEA electronic annotation

A process of protein insertion into the endoplasmic reticulum (ER) membrane in which a tail-anchored (TA) transmembrane protein is incorporated into an endoplasmic reticulum (ER) membrane. TA transmembrane protein, also named type II transmembrane proteins, contain a single C- terminal transmembrane region.

Genes annotated directly (1):
- AT4G16444 (tail-anchored protein insertion receptor WRB-like protein): involved in, IEA

Genes annotated directly: involved in, IBA (9):
- AT1G01910 (P-loop containing nucleoside triphosphate hydrolases superfamily protein)
- AT3G04830 (Protein prenylyltransferase superfamily protein)
- AT3G10350 (P-loop containing nucleoside triphosphate hydrolases superfamily protein)
- AT4G12590 (ER membrane protein complex subunit-like protein (Protein of unknown function DUF106, transmembrane))
- AT5G03345 (membrane magnesium transporter-like protein)
- AT5G11560 (catalytics)
- AT5G28220 (Protein prenylyltransferase superfamily protein)
- AT5G60730 (Anion-transporting ATPase)
- emb2731 (Uncharacterized protein family (UPF0172))

Identifier: GO:0071816
Synonyms: protein insertion of tail-anchored membrane proteins into ER membrane; tail-anchored membrane protein insertion into endoplasmic reticulum membrane; type II transmembrane protein insertion into ER membrane
Parent terms: is a protein insertion into ER membrane
